RH41 SOFT TISSUE TenPx27
Homo sapiens, Enrichr library CCLE Proteomics 2020

Set type: proteins with high abundance in a cell line or tissue by mass spectrometry
Resource: https://portals.broadinstitute.org/ccle

Genes (1010):
A2M AAMP AAR2 AASDHPPT ABAT ACTL6A ACTR5 ACTR6 ACVR1B ACVR2A ADAM10 ADAM28 ADAMTS1 ADAMTS5 ADGRA3 ADGRL2 ADNP AEBP2 AFF4 AGGF1 AHDC1 AKAP9 ALDH1B1 ALKBH7 ALPK3
AMBP AMBRA1 ANGEL2 ANK2 ANKRD18B ANKRD31 ANKRD40 ANKRD46 ANKS3 ANKS6 APBA2 APOA1 APP AQP1 ARB2A ARFGAP1 ARHGAP23 ARHGAP24 ARHGAP39 ARHGEF26 ARID1A ARID4B ARL6IP6 ARMC7 ARMCX2
ARRB1 ARRDC3 ASAP3 ASB3 ATAD5 ATF6 ATF7IP ATP2A1 ATRN ATXN7L2 AURKA B3GALNT2 BAHCC1 BAZ2A BCCIP BCHE BDH2 BICRA BLM BNC1 BOD1 BOD1L1 BRCA1 BRD3 BRD8
BRMS1L BUB3 C10orf71 C19orf47 C1orf174 C21orf91 C5orf15 CA1 CACUL1 CADM2 CAMSAP1 CAP2 CASP7 CBFA2T2 CBFA2T3 CBLB CBLL1 CBX2 CBX5 CBY1 CCAR2 CCDC106 CCDC117 CCDC134 CCDC137
CCDC15 CCDC180 CCDC8 CCDC88A CCNC CCND2 CCNE2 CCNK CD248 CD83 CDC34 CDCA7L CDH15 CDH4 CDIP1 CDK1 CDK11A CDK11B CDK2AP1 CDK3 CDK5RAP2 CDK6 CDK8 CDK9 CDKN2A
CECR2 CELF2 CENPE CENPF CENPH CENPK CENPO CENPP CENPS CENPU CEP112 CEP41 CEP68 CEP97 CFAP100 CFH CFL2 CHCHD5 CHD3 CHD7 CHMP2B CHMP6 CHN1 CHRAC1 CHST10
CHSY1 CIRBP CKM CKS1B CLCN5 CLCN6 CLSPN CNOT3 CNOT8 COA7 COL16A1 COL2A1 COL3A1 COL4A1 COL4A5 COL5A1 COL5A3 CPS1 CPSF3 CPSF6 CREBBP CRELD1 CRMP1 CRTAC1 CRY1
CSNK2B CSTF1 CSTF2T CTBP1 CTBP2 CTCF CTDSPL2 CTNND1 CTTNBP2NL CUBN CUEDC1 CUX1 CWF19L2 CXXC1 CXXC5 CYB5D2 DBN1 DBX1 DCAF12 DCAF5 DCAF8L2 DCAKD DCHS1 DCUN1D4 DCX
DDHD1 DDX27 DDX42 DDX5 DEPDC1 DES DGCR6L DGCR8 DIDO1 DISC1 DMAP1 DMD DMKN DMRTA2 DNA2 DNAH6 DNAJB4 DNAL1 DNLZ DNMT3A DNMT3B DOCK1 DOCK6 DPH5 DPY19L3
DROSHA DSN1 E2F2 E2F6 E2F7 E4F1 EAPP EARS2 EBF3 EBF4 EDARADD EEF2K EFNA5 EFTUD2 EHMT1 EHMT2 EIF4G3 ELAPOR2 ELAVL2 ELF2 ELK3 ELOA ENAH ENO3 ENOX2
EPC2 EPHA3 EPHA7 EPN2 ERCC1 ERCC8 ESCO2 EXTL2 EXTL3 EYA3 EYA4 EZH1 EZH2 FAM135A FAM13A FAM193A FAM76A FANCB FANCD2 FBXO11 FBXW11 FCER2 FCGR2A FCHO2 FCRLA
FDFT1 FGFR1 FGFR4 FIZ1 FKBP10 FKBP7 FLNC FLT1 FLT3 FMC1 FMR1 FOXD2 FOXN3 FOXO1 FOXO3 FOXP1 FOXP2 FRS2 FSCN1 FTO FXR1 FXYD6 FZD1 GAA GAREM1
GARRE1 GAS1 GATAD2A GATM GEMIN2 GFRA1 GGA2 GGT7 GID4 GINM1 GINS1 GINS4 GLRX2 GMPR GON4L GOPC GOSR1 GPM6B GPR107 GPR158 GPR161 GPRASP1 GPSM1 GRIP1 GRP
GTF2E1 GTF2I GTF2IRD1 GTF3C3 GTF3C4 GTF3C5 GTF3C6 GYG2 H2BC1 H3C15 HAPSTR1 HASPIN HDAC2 HDAC3 HDAC5 HDGFL3 HELB HERC5 HIC2 HIRA HMBOX1 HNRNPR HOXA10 HOXB13 HOXB7
HOXC10 HOXD13 HOXD9 HRC HROB HS6ST2 HSBP1 HSPB2 HSPG2 HTRA3 IFNAR2 IFT25 IGDCC4 IGF2 IGF2BP1 IGF2R IL17RA IL17RD IL4R ILKAP IMPACT ING2 INTS13 IRF2BP1 IRF2BPL
IRX3 ISOC1 ITGA1 ITGA7 ITGB3BP ITIH3 ITIH4 IWS1 JADE1 JAKMIP2 JAM3 JMJD1C JSRP1 KANK2 KANK4 KANSL1 KANSL2 KATNAL2 KCTD15 KDM1A KDM4A KDM5B KDM6A KIAA1614 KIF18B
KIF22 KIF24 KLHDC2 KLHL12 KLHL41 KMT2A KMT2D KNL1 KNOP1 KPNA2 KPTN KREMEN2 LAMA5 LAMB1 LAMC1 LAPTM4A LAPTM4B LCA5 LEO1 LLPH LMCD1 LMNB1 LOXL1 LRIG1 LRIG2
LRP1B LSM12 LSM14B LTF LZTS2 MAD2L2 MAGI1 MAGI2 MAK16 MAP7D1 MAPRE1 MARCKS MASTL MATR3 MBD3 MBTD1 MED1 MED13 MED25 MED28 MED4 MEF2A MEGF10 MEGF8 MESD
MEST METTL4 MEX3A MFSD11 MGA MGARP MGRN1 MIER1 MIER2 MIER3 MINDY2 MIS18A MKLN1 MLIP MMP16 MOB4 MORC2 MORC4 MORF4L1 MPND MPP2 MRFAP1 MRGBP MSANTD4 MSI1
MSI2 MSL2 MSRB2 MSRB3 MTA1 MTA3 MUM1 MVB12B MYCN MYH6 MYH8 MYL4 MYL6B N4BP2L2 N4BP3 NACA NACAD NAGS NASP NBPF1 NCAM1 NCAPH2 NCBP2 NCCRP1 NCOA1
NCOA5 NCOR2 NCS1 NCSTN NDC80 NDE1 NDST1 NDUFAF8 NEB NECTIN1 NEMP1 NES NFASC NFATC4 NFE2L1 NFYB NGFR NGRN NID1 NKAPD1 NKIRAS1 NKX2-1 NMRK1 NOP53 NOS1
NOTCH3 NOVA2 NPAT NPLOC4 NPM3 NRBP1 NSD1 NSD2 NSD3 NSMCE1 NSMCE3 NSMCE4A NUCLEOLIN NUDT10 NUDT14 NUDT16L1 NUP43 NUS1 NUSAP1 NXT1 OBSL1 OIP5 OLFM1 OLFML2A OLFML2B
ORC6 OTUD3 P3H4 PABPC4 PAF1 PAGR1 PALB2 PALLD PALM PALM2AKAP2 PARP1 PATZ1 PAX2 PAX3 PAX5 PAXIP1 PBX1 PBX2 PBX3 PBXIP1 PCDH7 PCDHB10 PCDHB16 PCDHB5 PCDHB7
PCDHGA11 PCDHGB7 PCGF3 PCGF6 PCLAF PDCD7 PDE6C PDLIM3 PDZRN3 PEG10 PEG3 PELI2 PGM5 PHC1 PHF10 PHF12 PHF13 PHF20 PIAS1 PIAS4 PIGN PIMREG PIP PIPOX PITPNM3
PITX2 PITX3 PKD2 PKIG PKNOX1 PKP1 PLCG1 PLCZ1 PLD3 PLEKHO1 PLXNC1 PNMA1 PNMA5 PNMA8A POFUT1 POFUT4 POLDIP3 POLE2 POLE3 POLR1D POLR2D POLR2G POLR3F POLR3GL POMT2
POU4F1 PPFIA3 PPIL2 PPIL4 PPP1CB PPP4C PRDM2 PRELID3B PRKAR1A PRKG2 PRKX PROX1 PRPF39 PRPF40B PRR12 PRR14L PRRC2B PRXL2A PRXL2C PSEN2 PSG3 PSMC3IP PTBP2 PTGIS PTOV1
PTPRD PUM1 PWWP2A PXDN QSER1 RAB18 RAB36 RAB7B RABGAP1 RACGAP1 RAD51 RAD51B RALGPS2 RALY RAPGEF1 RAPGEF4 RARA RBBP4 RBBP5 RBFOX2 RBM20 RBM22 RBM26 RBM38 RBM48
RBMXL1 RBMXL3 RBMY1B RBPJ RC3H2 RCN1 RCN2 RCOR2 RCOR3 RECK RELL1 REM1 REPS1 RERE REST RFLNA RGP1 RHOT2 RIOX2 RMI1 RNASE3 RNF111 RNF150 RNF157 RNF20
RNF40 RNGTT ROBO1 RPRD1B RSBN1 RSBN1L RTF1 RTN2 RYK S100PBP SAE1 SALL2 SAMD11 SAMD4A SAMD4B SARAF SARDH SASS6 SCAF1 SCAF4 SCAF8 SCD5 SCMH1 SCOC SDF2
SEH1L SELENON SELENOW SEMA6A SERPINF2 SERPINI1 SETD1A SETD5 SETMAR SEZ6L SF3A3 SFMBT2 SFPQ SGCE SGF29 SGO1 SH2D3C SHISA2 SHROOM4 SIMC1 SIRAL1 SIRT1 SIRT2 SIX2 SIX4
SKIL SKP2 SLC25A29 SLC2A4RG SLC35A5 SLC36A1 SLC38A10 SLC7A2 SLF2 SLTM SLX4 SLX4IP SMAD5 SMARCAD1 SMARCB1 SMARCC2 SMARCD3 SMARCE1 SMC5 SMC6 SMTNL1 SNAPC3 SNIP1 SNRNP40 SNRNP70
SNRPA SNRPF SNX9 SORCS1 SORCS2 SOX11 SOX13 SOX8 SPAG16 SPAG5 SPARC SPATS2L SPDL1 SPEN SPIN1 SPINK5 SPOCK2 SPOUT1 SREBF2 SRL SRP9 SRRT SS18L1 SSRP1 SSU72
STAC3 STAG1 STAU1 STIL STIMATE-MUSTN1 STRN3 STRN4 SUDS3 SUFU SULF1 SULF2 SUOX SUPT20H SUPT3H SUPT5H SUPT6H SUPT7L SUSD5 SWI5 SYNPO2 SYNPO2L TAF12 TAF4 TAF5 TAF6
TAF8 TAF9 TAGLN3 TARDBP TBC1D32 TBL1X TBL1XR1 TBP TBX15 TBX18 TBX2 TCEA2 TCEA3 TCF12 TCF3 TCF7L2 TCHH TCTN1 TEDC1 TEF TERF1 TESK2 TFAP2B TFCP2 TFDP1
TFDP2 TFF3 TGFBR1 TGIF1 TGIF2 THBS3 THOC7 TIA1 TICRR TIMELESS TIPIN TLCD4 TLE1 TLE4 TLN2 TLNRD1 TM2D3 TM6SF1 TMA16 TMEM106C TMEM131L TMEM201 TMEM248 TMEM260 TMEM47
TMEM51 TMEM9 TMEM97 TMX3 TNNT2 TNRC6A TOM1L1 TOP2A TOP3A TP53BP1 TP53I3 TP73 TPGS1 TPM2 TPPP3 TRAF4 TRIM24 TRIM28 TRIM32 TRIM33 TRIM36 TRIM41 TRIM55 TRIM72 TRIP4
TRMT5 TRNAU1AP TSC1 TSC22D2 TSHZ3 TSPAN7 TTC17 TTC5 TTN TTYH2 TUBB2B TXNDC16 TYMS U2AF1 UBE2E2 UBN1 UBN2 UBTD2 UBTF UBXN4 UBXN8 UCK1 ULBP1 USP1 USP11
USP28 USP46 VANGL2 VAPB VGLL3 VPS37B VWA5A VWF WAC WASHC2A WDHD1 WDR5 WDR73 WDR77 WDR82 XRCC1 XRCC4 YEATS4 YES1 YTHDF1 YY1AP1 ZBTB11 ZBTB17 ZBTB18 ZBTB2
ZBTB21 ZBTB34 ZBTB46 ZBTB5 ZC3HAV1L ZC3HC1 ZCCHC24 ZCRB1 ZEB1 ZFHX3 ZFP36L1 ZFP37 ZFTA ZGPAT ZIC5 ZMYM2 ZMYM4 ZMYND8 ZNF106 ZNF114 ZNF146 ZNF174 ZNF195 ZNF251 ZNF260
ZNF264 ZNF280D ZNF3 ZNF316 ZNF326 ZNF337 ZNF346 ZNF362 ZNF385A ZNF407 ZNF423 ZNF428 ZNF444 ZNF446 ZNF460 ZNF496 ZNF507 ZNF512B ZNF526 ZNF566 ZNF579 ZNF581 ZNF616 ZNF644 ZNF646
ZNF687 ZNF704 ZNF711 ZNF740 ZNF816 ZNF830 ZNF845 ZNG1B ZSCAN21 ZSCAN5A
